# superoxide-generating NADPH oxidase activity

Organism: Macaca mulatta
Source: Gene Ontology annotations
Aspect: molecular function
Evidence codes: IEA electronic annotation

Catalysis of the reaction: NADPH + 2 O2 = H+ + NADP+ + 2 superoxide.

Genes annotated directly: enables, IEA (5):
NOX1 CYBB NOX3 NOX4 NOX5

Identifier: GO:0106292
Parent terms: is a superoxide-generating NAD(P)H oxidase activity
